procollagen galactosyltransferase activity (GO:0050211)
Homo sapiens, miEAA, GO Annotations indirect mature

microRNAs (94):
- hsa-miR-106a-5p
- hsa-miR-106b-5p
- hsa-miR-1227-5p
- hsa-miR-1233-5p
- hsa-miR-124-3p
- hsa-miR-125a-3p
- hsa-miR-1277-5p
- hsa-miR-128-1-5p
- hsa-miR-128-2-5p
- hsa-miR-1288-5p
- hsa-miR-130a-3p
- hsa-miR-130b-3p
- hsa-miR-142-5p
- hsa-miR-147a
- hsa-miR-155-5p
- hsa-miR-17-5p
- hsa-miR-190a-3p
- hsa-miR-19a-3p
- hsa-miR-19b-3p
- hsa-miR-20a-5p
- hsa-miR-20b-5p
- hsa-miR-21-5p
- hsa-miR-297
- hsa-miR-301a-3p
- hsa-miR-301b-3p
- hsa-miR-3151-5p
- hsa-miR-3190-5p
- hsa-miR-320b
- hsa-miR-328-5p
- hsa-miR-335-5p
- hsa-miR-340-5p
- hsa-miR-3609
- hsa-miR-3613-3p
- hsa-miR-3614-5p
- hsa-miR-3650
- hsa-miR-3666
- hsa-miR-3911
- hsa-miR-3924
- hsa-miR-3926
- hsa-miR-3934-5p
- hsa-miR-410-3p
- hsa-miR-4295
- hsa-miR-4433a-3p
- hsa-miR-4489
- hsa-miR-454-3p
- hsa-miR-4643
- hsa-miR-4648
- hsa-miR-4654
- hsa-miR-466
- hsa-miR-4666a-5p
- hsa-miR-4685-5p
- hsa-miR-4733-3p
- hsa-miR-4768-3p
- hsa-miR-4769-5p
- hsa-miR-4786-3p
- hsa-miR-4786-5p
- hsa-miR-4789-3p
- hsa-miR-4789-5p
- hsa-miR-4796-3p
- hsa-miR-492
- hsa-miR-5011-5p
- hsa-miR-519a-3p
- hsa-miR-519b-3p
- hsa-miR-519c-3p
- hsa-miR-519d-3p
- hsa-miR-526b-3p
- hsa-miR-532-3p
- hsa-miR-548ah-5p
- hsa-miR-548s
- hsa-miR-5580-3p
- hsa-miR-5590-3p
- hsa-miR-567
- hsa-miR-644a
- hsa-miR-6515-3p
- hsa-miR-663a
- hsa-miR-664b-5p
- hsa-miR-6762-5p
- hsa-miR-6778-5p
- hsa-miR-6798-5p
- hsa-miR-6837-5p
- hsa-miR-6845-5p
- hsa-miR-6846-5p
- hsa-miR-6848-5p
- hsa-miR-6849-3p
- hsa-miR-6853-5p
- hsa-miR-6867-5p
- hsa-miR-6885-5p
- hsa-miR-6887-3p
- hsa-miR-7112-5p
- hsa-miR-7113-5p
- hsa-miR-744-5p
- hsa-miR-764
- hsa-miR-93-5p
- hsa-miR-98-5p
